Organism: Homo sapiens
Source: Harmonizome dataset PFOCR Pathway Figure Associations 2024
Set type: pathway
Association: protein-pathway associations extracted from figures in published literature
Measurement: association by literature curation

Genes (35):
- ALPL (alkaline phosphatase, biomineralization associated)
- APC (APC regulator of Wnt signaling pathway)
- APC2 (APC regulator of Wnt signaling pathway 2)
- AXIN1 (axin 1)
- BCL2 (BCL2 apoptosis regulator)
- BGLAP (bone gamma-carboxyglutamate protein)
- BMP2 (bone morphogenetic protein 2)
- BMPR2 (bone morphogenetic protein receptor type 2)
- COL1A1 (collagen type I alpha 1 chain)
- CSF1 (colony stimulating factor 1)
- CSNK1A1 (casein kinase 1 alpha 1)
- DKK2 (dickkopf Wnt signaling pathway inhibitor 2)
- DLX5 (distal-less homeobox 5)
- DVL1 (dishevelled segment polarity protein 1)
- GSK3B (glycogen synthase kinase 3 beta)
- IGF1 (insulin like growth factor 1)
- IL11 (interleukin 11)
- IL6 (interleukin 6)
- LRP1 (LDL receptor related protein 1)
- PTH (parathyroid hormone)
- RUNX2 (RUNX family transcription factor 2)
- SMAD1 (SMAD family member 1)
- SMAD4 (SMAD family member 4)
- SMAD5 (SMAD family member 5)
- SMAD6 (SMAD family member 6)
- SMAD9 (SMAD family member 9)
- SMURF1 (SMAD specific E3 ubiquitin protein ligase 1)
- SP7 (Sp7 transcription factor)
- SPP1 (secreted phosphoprotein 1)
- SRC (SRC proto-oncogene, non-receptor tyrosine kinase)
- TGFB1 (transforming growth factor beta 1)
- TNF (tumor necrosis factor)
- TNFRSF11B (TNF receptor superfamily member 11b)
- WIF1 (Wnt inhibitory factor 1)
- WNT3A (Wnt family member 3A)

Set: PMC11125956__F11
Osteoblasts in Rheumatoid Arthritis Pathway (Pathway Figure Optical Character Recognition, )
Study: PMC11125956
Link: https://pfocr.wikipathways.org/figures/PMC11125956__F11.html
